GFI1 (Homo sapiens): relations recorded in MSigDB transcription factor motif sets

GFI1 controls expression of ABCF2; ACTL6A; ADCY8; ADD3; ADGRB3; AGPAT4; AGR2; AGTR2; AK8; ALDH1A2; ALG10; ALKBH3; ALPK2; ALX3; ANGPT1; ANKRD29; ANKRD40; ANP32CP; ANXA2; ARFGEF1; ARHGAP36; ARHGAP4; ARHGEF2; ARL4C; ARPC5L.
GFI1 controls expression of ASB4; ASCL3; ATF2; ATP5MC2; ATRX; AVP; BCL6; BCL9; BCL9L; BCORP1; BDNF; BMP4; BNC2; BPGM; BRD2; BRINP3; BTG1; C12orf42; C1QTNF7; C1orf43; C2orf15; C3orf36; C8orf17; CAB39L; CACNA1E.
GFI1 controls expression of CACNB2; CACNG3; CADM2; CALN1; CAMK2D; CAND1; CARD11; CASKIN1; CASQ2; CAVIN2; CCDC186; CCDC80; CCND1; CCNG2; CCR7; CCSER2; CD226; CD36; CD40LG; CDCA7; CDH13; CDH6; CDIN1; CDK14; CDON.
GFI1 controls expression of CDX2; CELF4; CES5A; CGN; CHN1; CHRDL1; CHRM1; CLDN8; CLEC11A; CLMN; CLRN1; CLSTN2; CLVS1; CNKSR1; CNPPD1; CNTN6; COLEC12; COLQ; CPEB3; CPO; CRB1; CREB5; CREM; CRIM1; CRISP1.
GFI1 controls expression of CRYZL1; CSAD; CTDSPL2; CTLA4; CTNNA2; CTNND1; DCAF11; DCX; DDR2; DEPTOR; DGCR8; DMBT1; DMD; DNAJB4; DPF3; DSC1; DSG3; DSPP; DTNA; EBF1; EBF2; EDN1; EFHC2; EGFLAM; ELAVL4.
GFI1 controls expression of ELMO3; EMILIN2; ESR1; ESRRG; ETS1; EXOC7; FAM110D; FAM133A; FAM20A; FAM91A1; FBXO32; FGF14; FGF20; FGF7; FGFR4; FLRT1; FN1; FOXN3; FOXP2; FRMPD1; FYN; G6PC1; GABARAP; GABBR2; GABRA1.
GFI1 controls expression of GADD45A; GALNT7; GAS2; GDNF; GEMIN4; GFRA3; GNB3; GOLGA1; GOLT1A; GPBP1; GPM6A; GPR17; GPR18; GPR20; GPRC5D; GPX1; GPX2; GRAMD1C; GRB10; GREM1; GRIA3; GRK6; GRPR; GSS; GUCA1C.
GFI1 controls expression of H1-4; H1-6; H2BC5; HBP1; HERC1; HIBADH; HIVEP3; HMGA1; HNF1A; HNRNPA0; HOXA10; HOXA2; HOXA3; HOXA5; HOXA6; HOXA7; HOXA9; HOXB3; HOXB5; HOXB6; HOXB7; HOXB8; HOXB9; HOXC4; HOXC5.
GFI1 controls expression of HOXC8; HOXD10; HOXD11; HOXD3; HOXD9; HS3ST4; HSD11B1; IARS1; ICAM4; ICAM5; ID2; IGF2BP3; IL10; IL16; IL21; INTS9; IP6K2; IRF2BP1; IRX3; ITGA10; ITGB8; ITSN1; JAK1; JAZF1; JMJD1C.
GFI1 controls expression of JOSD1; JPH4; KCNA3; KCNK16; KLF12; KLF15; KLHL1; KLHL3; KPNA3; KRT26; KRT9; KTN1; LAMA3; LAMTOR3; LCOR; LCP1; LDB2; LHFPL6; LIF; LINC00670; LMO3; LRMDA; LRP2; LRP2BP; LRRC2.
GFI1 controls expression of LSAMP; LUZP1; MAB21L3; MAP1B; MAP2K5; MAP2K7; MAP3K3; MAP4K2; MAP4K3; MAPK10; MAPK8; MARCHF5; MBNL1; MCTS1; MEF2C; MEIS1; MEIS2; MEX3B; MEX3D; MIR22HG; MIR503HG; MIR7-3HG; MLIP; MPZL2; MRAS.
GFI1 controls expression of MRGPRF; MROH2B; MTMR4; MYBPC1; MYH10; MYO1C; MYOT; NAA40; NAP1L3; NCAM1; NECTIN3; NEXN; NFIA; NGEF; NIPAL3; NIPBL; NKX2-8; NMNAT2; NMNAT3; NMU; NOL4L; NOVA1; NPPB; NR2F2; NR5A1.
GFI1 controls expression of NRP2; NRXN1; NRXN3; NUFIP2; OFCC1; OR10J1; OTOP2; OTP; OTX1; PAK6; PANK1; PATL1; PAX2; PBK; PBX1; PCDH8; PCDHAC2; PCDHGC3; PCLAF; PCYT2; PDC; PDE4D; PDLIM1; PEA15; PHACTR3.
GFI1 controls expression of PHC2; PHF8; PHYHIP; PI15; PI4K2A; PITX2; PLCD4; PLPP1; POGZ; POLH; POU2F1; POU3F1; POU3F2; POU4F2; PPARGC1A; PPARGC1B; PPP2R2A; PRDM10; PREP; PREX2; PRIMA1; PRKAG1; PRKRIP1; PROCR; PRSS35.
GFI1 controls expression of PSPN; PTEN; PTHLH; PURA; RAB30; RAB6B; RANGAP1; RARB; RASGRF2; RBM26; RCAN2; RELCH; REN; RFX7; RHOA; RIMS2; RNF111; ROBO3; RORA; RP1L1; RPRD2; RPS6KB1; RTL9; RUNX1T1; RXRG.
GFI1 controls expression of SALL1; SARS1; SEMA3C; SERTAD4; SETD3; SGK2; SH3BGRL2; SH3BP5; SIX1; SIX3; SIX6; SKIDA1; SLC25A18; SLC25A25; SLC26A3; SLC2A12; SLC44A1; SLC4A7; SLC6A5; SLCO2A1; SNAP25; SNCA; SND1; SOHLH2; SOSTDC1.
GFI1 controls expression of SOX15; SOX4; SOX5; SOX9; SP6; SP8; SPACA9; SPAG7; SRC; SREBF2; SRPK2; SRSF2; SRSF6; STC1; STEAP4; STK31; STMN1; TBR1; TBX4; TCEAL7; TCF12; TCF21; TCF4; TCTA; TDRD5.
GFI1 controls expression of TEAD1; TET2; TFB1M; TFEC; TGIF1; TLK1; TLR1; TMCC1; TMEM117; TMEM178A; TMEM71; TMTC2; TOP1; TPBG; TRAF4; TRAPPC13; TRDN; TRERF1; TRIM23; TSGA10; TSHZ2; TSPAN7; UPK1A; USH1G; VAV3.
GFI1 controls expression of VCPKMT; VPREB3; VPS50; VSTM2L; VWA3B; WASL; WDR81; WNT2; XPO5; XPR1; YIPF4; YWHAE; ZBTB20; ZFHX4; ZFPM2; ZHX2; ZIC1; ZIC3; ZIC4; ZNF485; ZNF503; ZNF521; ZRANB1.
GFI1 has its expression controlled by BACH2; DBP; ELK1; ETS1; ETS2; ETV4; ETV7; FOXJ2; GABPA; GABPB2; IRF1; JUN; MAX; MYC; MYOD1; REPIN1; RUNX1; STAT1; TAL1; TCF12; TCF3; TCF4; TFAP4; TFDP1; UBP1.